Organism: Homo sapiens
Source: Gene Ontology annotations
Aspect: biological process
Evidence codes: IBA biological aspect of ancestor

Genes annotated directly (2):
- PRKRA (protein activator of interferon induced protein kinase EIF2AK2): involved in, IBA
- TARBP2 (TARBP2 subunit of RISC loading complex): involved in, IBA

Further genes annotated to more specific terms (13):
ZC3H10 TRUB1 IL6 STAT3 HOXB-AS3 TGFB1 DGCR8 LIN28B HNF1A RIPK1 BMP4 LIN28A BCDIN3D

GO term: regulation of regulatory ncRNA processing
Any process that modulates the frequency, rate or extent of regulatory non-coding RNA processing.
Identifier: GO:0070920
Synonyms: regulation of gene silencing by RNA, production of guide RNA; regulation of gene silencing by RNA, production of small RNA
Parent terms: is a regulation of gene silencing by regulatory ncRNA; is a regulation of primary metabolic process
Regulates: regulates regulatory ncRNA processing
Child terms with annotated genes: regulation of siRNA processing (1); regulation of miRNA processing (14)
